mmu-miR-1947
Mus musculus, Enrichr library TargetScan microRNA 2017

Set type: predicted targets of a microRNA
Resource: http://www.targetscan.org/

Genes (495):
Nacc2, Jakmip3, Dmrtb1, Txlna, Tmem106b, Vip, Usp7, Uchl5, Zbtb7a, Prdm11, Ptprf, Cplx3, Cacnb2, Spata18, Cradd, Clcn7, Brap, C20ORF203, Inpp5a, Snta1, Fgd1, C1ORF21, PCDHGB3, Smoc2, Sdc1,
Sox11, Ccar2, Blcap, Hand1, Pecam1, Wdr48, Myo1f, T, Slc16a2, Dnajc27, Ddx23, Efs, Tbcel, Epb41l1, Septin5, Ppp1r12b, Hectd3, Rtf1, Haus2, Eml5, Dlgap2, Slc16a1, Limd2, Ano6, Gpr179,
Dock9, Faxc, Sec14l2, Ubl3, Ttc7b, Mfsd11, Ufsp2, Tmem248, Plxna4, Cdc40, Ucp3, Engase, Pax6, Tmem178, Olr1, Sez6l, Trak2, Ifi30, Smurf1, Zmat3, Mier2, Prune2, Frat2, Ireb2, Dclre1a,
RPS10-NUDT3, Slc6a1, Khnyn, Gmfb, Klhl3, Syt2, C9ORF139, Arl3, Ccdc28a, Dag1, Tnrc6b, Snrk, Cdk6, Cers5, Npnt, Abt1, Pfkfb4, Pcdh11x, Foxn3, Vat1, C8ORF58, C7ORF43, Ajap1, Pcdhgc4, Cnot8,
Pgap3, Pcdhgb5, Kmt5a, Zic1, Aplp2, Opa1, Arl13b, Rap1gap2, C8ORF44-SGK3, Aph1a, Rbfox3, Bhlhe22, Slc6a6, Tnfaip1, SLC5A4, Pcdhga2, Ercc4, Nuak1, Pcdhga11, Sec61a2, Lzts1, Nova1, Srrm4, Ccnd2, Dtx1,
Rfx7, B4galt3, Dot1l, Ikzf4, Fkbp10, Atxn7l3, Smox, Hsd11b2, Dpy19l4, Neurl1b, Ncoa2, Eif2b5, Slc17a7, Abca1, Ppfibp2, Stx11, Trim66, Zswim6, Stn1, Selenoi, Lpin2, Alg9, Sox5, Msl1, Hey2,
Atp1b2, Aqp2, Stk25, Cbfa2t3, Phf8, Ap2s1, Zfp771, Slc2a10, Cnih1, Odf1, Nfkbiz, Plaat5, Cbx5, C10ORF105, Ide, Extl1, Recql5, Map3k9, Maml1, Pcdhgb6, Nadk, Prelp, Camk2b, Nek6, Fstl3,
Begain, Celf1, Slc8a1, Arhgap28, Farp1, CHURC1-FNTB, Arrdc4, Kat14, Stum, Cdcp1, Igdcc4, Tdrd9, Fntb, Arhgap42, Papln, Sgpl1, Ubn2, Pcdhgb7, Clmp, Pip5k1c, Psen1, Slc1a2, Trpa1, Dcun1d2, Cyld,
Clip2, TMEM189-UBE2V1, Angel1, Pcdhga10, Slc2a4, Psd2, Papola, Wfikkn2, Dlx4, Zxda, Ndufaf4, Zfp319, Lzic, Sgk3, Fmnl3, Pou2f1, Rabac1, Cdk2ap2, Tmem65, Gad1, Pxn, Pde6h, Sftpa1, Lrrc1, Hoxa4,
C16ORF70, Zcchc14, Zfp3, Gpr180, Cyp27b1, Ttc17, Ppp1r3d, Slc13a1, Slc46a3, Rims3, Gmnc, Arpp19, Pcdhgc3, Brwd1, Klf12, Ndel1, Csf1r, Vgf, Enah, LINC00598, Polr2d, Pi4ka, SERHL2, Kcnc4, SRSF8,
Itch, Ppp1r3b, Usb1, Per3, Slc12a6, Hps3, Lyrm9, Efnb1, Gng2, Lamp2, Msto1, Lrtm2, Hnf4a, Ube2d2a, Zzz3, Pcdhgb2, Dync1i1, Ptafr, Plagl2, Neurog2, Pcdhga9, Pcdhgb4, KIAA0930, Ttc28, Tmem19,
Sgip1, Helz, Ube2i, Arhgef37, Tpcn1, Gnal, Prrg4, Ermap, Strbp, Egln3, Vapb, Pgf, Denr, Psmc6, Strada, Ttc5, Ampd2, Nol11, Fyb1, Kctd9, Limd1, Scrn1, Espnl, Clcn3, Slc66a3,
Kcnj10, Atmin, Pcdhgb1, Grip1, Edf1, Ppp1r14c, Oit3, Pcdh7, Ndfip1, Sgsm1, Ntrk2, Epg5, Thsd4, Esrp1, Ccdc47, Nkain1, Atoh8, Gadl1, Surf4, Wdfy2, Fgfr2, Stat5b, Egln2, Scrt2, Ube2v1,
Iqsec2, Pcdhga12, Mamstr, Lztr1, Cux1, Nsfl1c, Dse, Ulk2, Tshz2, Aif1, Kifap3, Fbxo41, Triobp, Fmn1, Pcdhga8, Neurod4, Pold3, Slc41a1, Pcdhga5, C11ORF24, Raver2, Tspan33, COMMD3-BMI1, Slc7a2, Zfp618,
Ppp2r3a, Vamp2, Spred2, Chst15, Fgf5, Nfam1, Pomt1, Pcdhga4, Tcf7l2, Kmt2c, Dr1, Purb, Pcsk1, Slc9a1, Akna, Hoxb6, Znrf3, Cyp27a1, Ccdc6, Wnt7b, Hrh3, Mapk6, Pcdhgc5, Mecp2, Clcn5,
Igf1r, Pip4p1, Ltbp2, Rad51d, Hp1bp3, Mapk8ip3, Pigt, Afap1l1, Elmo2, Grap2, Cnksr2, Slc37a3, Igsf9b, Pcdhga3, Kmt5b, Eif5a2, Atp1b1, C6ORF89, Tdrd1, Slc35b4, Ube2l3, Nln, Kcnk3, Tsc22d4, Fam110b,
Acsl1, Hoxa1, Stx4a, Nav2, Mycbp2, PCDH11Y, Dock3, Cd47, Plekhg5, Pcdhga6, Ino80d, Smarca4, Alg13, CYP2B6, Vwa1, Map3k13, Tlx2, Nudt4, Ptprs, Nudt3, Tex261, Cbl, Pi4k2b, Ogfod1, Pcdhga7,
Zpr1, Zfp407, Irf4, Spopl, C17ORF102, Clic5, Icmt, Hr, Gsc, Ddah1, Aldh18a1, Tnfrsf12a, Bnip3, Pcdhga1, Prdm12, Shank2, Pitx3, Emb, Ky, Rab31, Gja3, Ncam1, Mbp, Pgm5, Nrgn,
Slamf7, Atp2a1, Foxl1, Zfp106, Bak1, Il17re, Arhgap26, Tet3, Hoxb8, Reg4, Vgll2, Mafb, Fhip2a, Cds2, Rbms2, Pdgfb, Rsbn1, Ppp2r5c, Dph2, Cdt1, Cyb5r3, Has3, Spats2l, Nol9, Cry2,
Sema4f, Zfp512, Septin3, Fnbp1, Masp2, Dtna, Gjc1, Jarid2, Bmi1, Kcnma1, Coro2a, Cdkn1c, Lrrc8c, Hoxa11, Tmem235, Tln2, Ndrg4, Nubp2, Cbln1, Coxfa4l2
